Horsepox virus HSPV190 (SERPIN)
Homo sapiens, Enrichr library Virus-Host PPI P-HIPSTer 2020

Set type: human proteins that interact, or are predicted to interact, with a virus or viral protein
Resource: http://phipster.org/

Genes (12):
SERPINB12 COPB1 HSPA4 TRIM28 GRB2 APP ITGA4 MSN PLS3 EZR BAG3 SQSTM1
